GO term: cellular response to amino acid stimulus
Species: Danio rerio
Database: Gene Ontology annotations
Description: Any process that results in a change in state or activity of a cell (in terms of movement, secretion, enzyme production, gene expression, etc.) as a result of an amino acid stimulus. An amino acid is a carboxylic acids containing one or more amino groups.
Identifier: GO:0071230
Synonyms: cellular response to amino acid
Parent terms: is a response to amino acid; is a cellular response to acid chemical
Child terms with annotated genes: cellular response to L-leucine (2); cellular response to L-arginine (1)
Aspect: biological process
Evidence codes: IBA biological aspect of ancestor; IEA electronic annotation; ISS sequence or structural similarity

Genes annotated directly (8):
- lamtor3 (late endosomal/lysosomal adaptor, MAPK and MTOR activator 3): involved in, ISS; IBA
- sh3bp4a (SH3-domain binding protein 4a): involved in, ISS; IBA
- lamtor4 (late endosomal/lysosomal adaptor, MAPK and MTOR activator 4): involved in, IEA; ISS; IBA
- rragcb (Ras-related GTP binding Cb): involved in, IEA
- rragd (ras-related GTP binding D): involved in, IEA
- lamtor1 (late endosomal/lysosomal adaptor, MAPK and MTOR activator 1): involved in, IEA; IBA
- lamtor2 (late endosomal/lysosomal adaptor, MAPK and MTOR activator 2): involved in, ISS; IBA
- rptor (regulatory associated protein of MTOR, complex 1): involved in, IBA

Genes annotated directly: involved in, ISS (4):
glra1, cpeb4a, cpeb1b, slc38a9

Further genes annotated to more specific terms (3):
sesn3, castor1, sesn4
